negative regulation of arginine catabolic process (GO:1900082)
Homo sapiens, miEAA, GO Annotations indirect mature

microRNAs (27):
- hsa-miR-488-5p
- hsa-miR-7106-3p
- hsa-miR-335-5p
- hsa-miR-7113-3p
- hsa-miR-6734-3p
- hsa-miR-642a-5p
- hsa-miR-4290
- hsa-miR-4747-3p
- hsa-miR-32-5p
- hsa-miR-6072
- hsa-miR-18a-3p
- hsa-miR-92b-3p
- hsa-miR-6083
- hsa-miR-5011-5p
- hsa-miR-6806-5p
- hsa-miR-6891-3p
- hsa-miR-452-3p
- hsa-miR-92a-3p
- hsa-miR-6886-3p
- hsa-miR-423-5p
- hsa-miR-938
- hsa-miR-1-3p
- hsa-miR-1277-5p
- hsa-miR-21-5p
- hsa-miR-190a-3p
- hsa-miR-6752-3p
- hsa-miR-218-5p
